Set: Papiine alphaherpesvirus 2 DNA polymerase processivity subunit (gene: UL42)
Species: Homo sapiens
Database: Enrichr library Virus-Host PPI P-HIPSTer 2020
Set type: human proteins that interact, or are predicted to interact, with a virus or viral protein
Resource: http://phipster.org/

Genes (23):
BAG3, CDK2, CSNK2A1, DIAPH1, FASLG, FN1, GRB2, PFAS, SFN, SRC, SRPK2, STAT1, STAT3, TARS1, TERF1, TERF2, VARS1, YWHAB, YWHAE, YWHAG, YWHAH, YWHAQ, YWHAZ
